Organism: Sus scrofa
Source: Gene Ontology annotations
Aspect: molecular function
Evidence codes: IBA biological aspect of ancestor; IEA electronic annotation

Genes annotated directly (1):
- TRIT1: enables, IEA; IBA

GO term: tRNA dimethylallyltransferase activity
Catalysis of the reaction: adenosine(37) in tRNA + dimethylallyl diphosphate = N(6)-dimethylallyladenosine(37) in tRNA + diphosphate.
Identifier: GO:0052381
Synonyms: dimethylallyl-diphosphate:tRNA dimethylallyltransferase activity; tRNA N6-adenosine-37 dimethylallyltransferase activity
Parent terms: is a transferase activity, transferring alkyl or aryl (other than methyl) groups; is a catalytic activity, acting on a tRNA
